Organism: Saccharomyces cerevisiae S288C
Source: Gene Ontology annotations
Aspect: biological process
Evidence codes: IEA electronic annotation; IGI genetic interaction

Genes annotated directly (1):
- FDH1: involved in, IGI with FDH2 PMID:19564482; IGI with YPL276W PMID:19564482; IEA

GO term: formate catabolic process
The chemical reactions and pathways resulting in the breakdown of formate, also known as methanoate, the anion HCOO- derived from methanoic (formic) acid.
Identifier: GO:0042183
Synonyms: formate breakdown; formate catabolism; formate degradation; formic acid catabolic process; formic acid catabolism
Parent terms: is a formate metabolic process; is a monocarboxylic acid catabolic process
